Organism: Gallus gallus
Source: Gene Ontology annotations
Aspect: biological process
Evidence codes: IDA direct assay

Genes annotated directly (1):
- EXFABP (extracellular fatty acid-binding protein): involved in, IDA (happens during contact inhibition) PMID:10409760

GO term: cellular response to linoleic acid
Any process that results in a change in state or activity of a cell (in terms of movement, secretion, enzyme production, gene expression, etc.) as a result of a linoleic acid stimulus.
Identifier: GO:0071399
Synonyms: cellular response to linoleate
Parent terms: is a response to linoleic acid; is a cellular response to fatty acid
